Organism: Rattus norvegicus
Source: Rat Genome Database disease ontology annotations
Evidence codes: ISO sequence orthology

Genes annotated directly (1):
- Cav3 (caveolin 3): ISO from OMIM; ISO from ClinVar PMID:15564037

Disease: distal myopathy Tateyama type
A distal myopathy that has material basis in heterozygous mutation in the caveolin-3 gene (CAV3) on chromosome 3p25.
Identifier: DOID:0111191
Synonyms: distal muscular dystrophy Tateyama type; MPDT
Parent terms: is a autosomal dominant disease; is a distal myopathy; is a congenital structural myopathy
